# HP_INCREASED_RBC_DISTRIBUTION_WIDTH

Organism: Homo sapiens
Source: MSigDB 2026.2.Hs, Human Phenotype Ontology

Increased RBC distribution width. Red blood cell distribution width (RDW) is a simple parameter of the standard full blood count and a measure of heterogeneity in the size of circulating erythrocytes. It is provided by automated hematology analyzers and it reflects the range of the red cell size. It is calculated by dividing the standard deviation of erythrocyte volume by the mean corpuscular volume (MCV) and multiplied by 100 to convert to a percentage. [PMID:27867951, PMID:28683798]

Members (5):
- FAAP100 (FA core complex associated protein 100)
- GATA1 (GATA binding protein 1)
- KLF1 (KLF transcription factor 1)
- CBLIF (cobalamin binding intrinsic factor)
- GFI1B (growth factor independent 1B transcriptional repressor)

Exact source: HP:0031965
